# Cardiovirus Infections

Organism: Homo sapiens
Source: Rat Genome Database disease ontology annotations
Evidence codes: EXP inferred from experiment; ISO sequence orthology

Infections caused by viruses of the genus CARDIOVIRUS, family PICORNAVIRIDAE.

Genes annotated directly (7):
- ACE2 (angiotensin converting enzyme 2): ISO PMID:19453650
- EIF2AK2 (eukaryotic translation initiation factor 2 alpha kinase 2): ISO PMID:21636578
- IFNAR1 (interferon alpha and beta receptor subunit 1): ISO PMID:27999109 | susceptibility, ISO PMID:27999109
- IL33 (interleukin 33): ISO PMID:18552204
- PDE12 (phosphodiesterase 12): EXP from CTD PMID:26055709
- RNASEL (ribonuclease L): ISO PMID:21636578
- TNF (tumor necrosis factor): EXP from CTD PMID:10609881

Identifier: DOID:9004531
Synonyms: Cardiovirus infection; Cardiovirus infectious disease
Parent terms: is a Picornaviridae Infections
